Organism: Rattus norvegicus
Source: MSigDB C2, Enrichment Map gene sets
Note: members projected from human orthologs

Genes (32):
Akt2 Ywhab Slc2a4 Akt3 Rictor Akt1 Foxo3 Chuk Src Mtor Hsp90aa1 Foxo1 Raf1 Ywhag Ywhae Ywhah Bad Kpna1 Foxo4 Pdpk1 Gsk3b Prkaca Bcl2l1 Ywhaz Gsk3a
Mapkap1 Cdkn1b Casp9 Cdkn1a Sfn Mlst8 Prkdc

Pathway: PID_PI3KCI_AKT_PATHWAY
